Regulatory T cell - Bone Marrow
Homo sapiens, Enrichr library HuBMAP ASCTplusB augmented 2022

Set type: marker genes of a cell type
Resource: https://hubmapconsortium.github.io/ccf-asct-reporter/

Genes (108):
- AC093162.5
- ANO9 (anoctamin 9)
- AQP3 (aquaporin 3 (Gill blood group))
- ATXN7L3 (ataxin 7 like 3)
- BCL11B (BCL11 transcription factor B)
- BCL9L (BCL9 like)
- BLK (BLK proto-oncogene, Src family tyrosine kinase)
- CAMK4 (calcium/calmodulin dependent protein kinase IV)
- CARD11 (caspase recruitment domain family member 11)
- CCL4 (C-C motif chemokine ligand 4)
- CCR6 (C-C motif chemokine receptor 6)
- CD2 (CD2 molecule)
- CD247 (CD247 molecule)
- CD3D (CD3 delta subunit of T-cell receptor complex)
- CD3E (CD3 epsilon subunit of T-cell receptor complex)
- CD5 (CD5 molecule)
- CD6 (CD6 molecule)
- CD7 (CD7 molecule)
- CD8A (CD8 subunit alpha)
- CD8B (CD8 subunit beta)
- CD96 (CD96 molecule)
- CMIP (c-Maf inducing protein)
- CTLA4 (cytotoxic T-lymphocyte associated protein 4)
- CXorf65 (chromosome X open reading frame 65)
- DGKQ (diacylglycerol kinase theta)
- DNAJB2 (DnaJ heat shock protein family (Hsp40) member B2)
- DOK2 (docking protein 2)
- DTHD1 (death domain containing 1)
- EHBP1L1 (EH domain binding protein 1 like 1)
- EOMES (eomesodermin)
- FCRL1 (Fc receptor like 1)
- FCRL3 (Fc receptor like 3)
- FCRL6 (Fc receptor like 6)
- FOXO4 (forkhead box O4)
- FOXP3 (forkhead box P3)
- FRAT1 (FRAT regulator of Wnt signaling pathway 1)
- GNLY (granulysin)
- GPR174 (G protein-coupled receptor 174)
- GRAP2 (GRB2 related adaptor protein 2)
- GZMA (granzyme A)
- GZMH (granzyme H)
- GZMK (granzyme K)
- GZMM (granzyme M)
- HIRA (histone cell cycle regulator)
- ICOS (inducible T cell costimulator)
- IFFO2 (intermediate filament family orphan 2)
- IL10RA (interleukin 10 receptor subunit alpha)
- IL2RB (interleukin 2 receptor subunit beta)
- IL32 (interleukin 32)
- IL7R (interleukin 7 receptor)
- IPCEF1 (interaction protein for cytohesin exchange factors 1)
- ITK (IL2 inducible T cell kinase)
- JMJD7-PLA2G4B (JMJD7-PLA2G4B readthrough)
- KDM7A (lysine demethylase 7A)
- KLRB1 (killer cell lectin like receptor B1)
- KLRC1 (killer cell lectin like receptor C1)
- KLRF1 (killer cell lectin like receptor F1)
- LAX1 (lymphocyte transmembrane adaptor 1)
- LCK (LCK proto-oncogene, Src family tyrosine kinase)
- LEF1 (lymphoid enhancer binding factor 1)
- LMTK2 (lemur tail kinase 2)
- LSM14B (LSM family member 14B)
- LTB (lymphotoxin beta)
- MS4A1 (membrane spanning 4-domains A1)
- MST1 (macrophage stimulating 1)
- NELL2 (neural EGFL like 2)
- P2RY10 (P2Y receptor family member 10)
- PBX2 (PBX homeobox 2)
- PBX4 (PBX homeobox 4)
- PLEKHG3 (pleckstrin homology and RhoGEF domain containing G3)
- PPP1R16B (protein phosphatase 1 regulatory subunit 16B)
- PPP3R1 (protein phosphatase 3 regulatory subunit B, alpha)
- PRF1 (perforin 1)
- PVRIG (PVR related immunoglobulin domain containing)
- PYHIN1 (pyrin and HIN domain family member 1)
- RASGRF2 (Ras protein specific guanine nucleotide releasing factor 2)
- RASGRP1 (RAS guanyl releasing protein 1)
- REXO1 (RNA exonuclease 1 homolog)
- RNF169 (ring finger protein 169)
- SBNO2 (strawberry notch homolog 2)
- SH2D1A (SH2 domain containing 1A)
- SIRPG (signal regulatory protein gamma)
- SLAMF1 (signaling lymphocytic activation molecule family member 1)
- SLAMF6 (SLAM family member 6)
- SLC45A4 (solute carrier family 45 member 4)
- SNAPC4 (small nuclear RNA activating complex polypeptide 4)
- SP140 (SP140 nuclear body protein)
- SPOCK2 (SPARC (osteonectin), cwcv and kazal like domains proteoglycan 2)
- SYTL3 (synaptotagmin like 3)
- TADA2B (transcriptional adaptor 2B)
- TAF5L (TATA-box binding protein associated factor 5 like)
- TBX21 (T-box transcription factor 21)
- TCF7 (transcription factor 7)
- THEMIS (thymocyte selection associated)
- TIGIT (T cell immunoreceptor with Ig and ITIM domains)
- TNFRSF25 (TNF receptor superfamily member 25)
- TNFRSF4 (TNF receptor superfamily member 4)
- TRAC (T cell receptor alpha constant)
- TRAF1 (TNF receptor associated factor 1)
- TRAPPC10 (trafficking protein particle complex subunit 10)
- TRAPPC14 (trafficking protein particle complex subunit 14)
- TRAT1 (T cell receptor associated transmembrane adaptor 1)
- TRBC1 (T cell receptor beta constant 1)
- TRDC (T cell receptor delta constant)
- UBASH3A (ubiquitin associated and SH3 domain containing A)
- USP35 (ubiquitin specific peptidase 35)
- ZAP70 (zeta chain of T cell receptor associated protein kinase 70)
- ZNF831 (zinc finger protein 831)
